Organism: Sus scrofa
Source: Gene Ontology annotations
Aspect: biological process
Evidence codes: IBA biological aspect of ancestor; IEA electronic annotation; ISS sequence or structural similarity

Genes annotated directly (4):
- TNF (tumor necrosis factor): involved in, ISS; IEA
- FAS (Fas cell surface death receptor): involved in, IBA; IEA
- MLKL (mixed lineage kinase domain like pseudokinase): involved in, IBA; IEA
- RIPK1 (receptor interacting serine/threonine kinase 1): involved in, IBA; IEA

Genes annotated directly: involved in, IEA (4):
FASLG, RIPK3, TLR3, ZBP1

GO term: necroptotic signaling pathway
The series of molecular signals which triggers the necroptotic death of a cell. The pathway starts with reception of a signal, is characterized by activation of receptor-interacting serine/threonine-protein kinase 1 and/or 3 (RIPK1/3, also called RIP1/3), and ends when the execution phase of necroptosis is triggered.
Identifier: GO:0097527
Synonyms: necroptosis signaling pathway; necroptotic signal transduction
Parent terms: is a signal transduction; part of necroptotic process
